# alpha-catenin binding

Organism: Dictyostelium discoideum
Source: Gene Ontology annotations
Aspect: molecular function
Evidence codes: IBA biological aspect of ancestor; IEA electronic annotation; IPI physical interaction

Binding to catenin complex alpha subunit.

Genes annotated directly (4):
- aarA (hypothetical protein): enables, IPI with vinA PMID:21393547
- ctxB (cortexillin II): enables, IPI with vinA (occurs in basal cortex; part of epithelium-like organization) PMID:22902739; IEA
- ctxA (actin binding protein): enables, IPI with vinA (occurs in basal cortex; part of epithelium-like organization) PMID:22902739; IEA
- rgaA (IQGAP-related protein): enables, IPI with vinA (occurs in basal cortex; part of epithelium-like organization) PMID:22902739

Genes annotated directly: enables, IBA (4):
vinA, fip-2, fip-1, DDB_G0281499

Identifier: GO:0045294
Parent terms: is a protein binding
